hsa-miR-548ba
Homo sapiens, DIANA-TarBase v9

Targets supported by HITS-CLIP (1):
- BTBD7 (BTB domain containing 7)
